Organism: Homo sapiens
Source: MSigDB 2026.2.Hs, GO biological process

Members (21):
- CCDC125 (coiled-coil domain containing 125)
- TNFAIP1 (TNF alpha induced protein 1)
- ARHGAP35 (Rho GTPase activating protein 35)
- CUL3 (cullin 3)
- CHORDC1 (cysteine and histidine rich domain containing 1)
- RASIP1 (Ras interacting protein 1)
- SCAI (suppressor of cancer cell invasion)
- MYOC (myocilin)
- MIR223 (microRNA 223)
- HEG1 (heart development protein with EGF like domains 1)
- ITGA3 (integrin subunit alpha 3)
- FLCN (folliculin)
- DLC1 (DLC1 Rho GTPase activating protein)
- KCTD13 (potassium channel tetramerization domain containing 13)
- KCTD10 (potassium channel tetramerization domain containing 10)
- ABL2 (ABL proto-oncogene 2, non-receptor tyrosine kinase)
- RIPOR2 (RHO family interacting cell polarization regulator 2)
- KANK1 (KN motif and ankyrin repeat domains 1)
- ARHGAP30 (Rho GTPase activating protein 30)
- RIPOR1 (RHO family interacting cell polarization regulator 1)
- MIR21 (microRNA 21)

Set: GOBP_NEGATIVE_REGULATION_OF_RHO_PROTEIN_SIGNAL_TRANSDUCTION
negative regulation of Rho protein signal transduction
Exact source: GO:0035024
